microRNA set: regulation of cell-cell adhesion mediated by integrin
Species: Homo sapiens
Database: miEAA, miRPathDB GO Biological process mature

microRNAs (2):
- hsa-miR-145-5p
- hsa-miR-199a-5p
